Transcription factor: ARID5B (AT-rich interaction domain 5B)
Species: Homo sapiens
Database: ChEA3 tissue library, fibroblast
Content: genes co-expressed with the factor in samples of this tissue

Co-expressed genes (300):
CSNK1A1, C6orf62, CHP1, BICC1, CTTN, DPYSL2, CAPZA1, RAP2B, PPP1CB, SEC22B, SAR1A, EEF1GP1, GLRXP3, RP11-111F16.2, RP11-288E14.2, RP11-64K7.1, TAPBP, RPS16P9, SFTPB, RP11-466F5.6, TLK1, TBL1XR1, TOR1AIP2, RP11-9D8.1, DNAJC3,
SPCS2P4, ZDHHC8BP, TRA2A, MIER1, TSPYL1, MARCKS, PTEN, PSME2P2, IFITM2, PTPN7, LSM12, CFAP97D1, RP11-85G20.2, TOB1, GGT6, FNIP1, FTLP2, JAK3, FKBP1C, SRSF6, LYL1, CACUL1, PDXDC2P, STRN3, HSP90AA6P,
PIP4K2A, MAPK1IP1L, ERO1A, EEF1A1P2, RP11-234B24.6, PSG10P, TMEM33, SLC25A5P1, EIF2S3, RP11-362F19.2, NDUFV2P1, PRSS40A, TMEM263, AXL, PRXL2C, URGCP-MRPS24, RSPH10B2, RPL36AP15, SLC39A11, DMBT1L1, EIF4EP2, CNP, RP11-611O2.3, RSPH10B, ARF6,
RPL5P8, EEF1A1P8, CIROZ, RPL3P8, DCUN1D1, GLTP, SLC47A2, FOS, AC006386.1, AC012005.1, RWDD2B, RUNX1T1, FUT6, STAT2, AC018738.2, RBMS3, MKRN9P, TXLNA, MTPAP, FTL, EEF1A1P25, NOS2P3, MEIS1, AP002962.1, AC079834.1,
ANXA2P1, MORF4L1, PPP2R5C, EEF1A1P36, CD44, CDC42P3, MDS2, PAFAH1B2, AEBP2, NLRP12, FAM114A1, GLRX, CLEC4C, CYP2B7P, NUDT19, SLC22A11, FTLP5, PLA2G2D, SLC48A1, AC067945.3, PINLYP, MOB1A, LCLAT1, CEACAM22P, TRPV3,
AGXT, MZB1, CLEC7A, UBE4A, CRTAM, PCDHGA8, NR1I3, CD300LG, CTD-2547L16.3, EEF1A1P34, PHACTR2, RGS13, TASL, CAGE1, ATP1B4, RAET1K, RP11-371A22.1, RPSAP53, FAM171B, DCUN1D4, CTD-2158P22.1, APOBEC3G, CNOT9, TMEM35B, APOC1P1,
NBPF17P, AC156455.2, HYAL4, WBP2NL, TCERG1L, RP11-169K16.8, RPL21P127, TMEM52B, CFAP107, PNPO, NACA3P, BOLL, AC007325.1, LILRB5, KCNC2, RNF223, HSPB3, RBBP4P1, PPP3CA, TMEM239, IAH1, GAPDHP2, ZNF662, RP11-74M13.4, SLC30A2,
RP11-62E14.2, LILRA2, NYAP2, RAP2C, SKP1, ETNK1, GAPDHP74, RP5-1000K24.2, SNX5P1, GCNT4, SLC14A2, TCF23, RPL5P17, TMIGD2, LILRA6, DEMA1, VWA5B1, MRPS36P1, OR4A14P, IL23R, LAMB4, OTUD6A, GRK7, TMEM41B, PDE6A,
RP11-378G13.2, ARHGAP15, YWHAQP5, SNRPEP2, RPL7P33, NAMPTP1, DGKB, SEC14L4, RPL21P129, SRPRB, N4BP2L2, CAMK2D, PBOV1, CTB-134H23.3, BAG4, RP11-778D9.4, DUSP11, EYA3, ZC3H11B, SDR42E1, SLC39A9, WNT9B, RP11-278L15.6, RP11-247I13.3, FMO5,
GRM7, BLOC1S3, TRAPPC2, LILRB1, PIGBOS1, RP11-407P2.1, RP11-78H18.2, THUMPD1, Z97634.3, FOXL2NB, RPL5P1, RP11-809N15.3, ARHGDIG, C1orf56, COLGALT1, COL28A1, CTD-2301A4.3, RP11-229M1.2, ANKRD36BP1, DNAAF1, ATP6V0D2, CNBD2, RP11-254A17.1, RP1-179N16.3, CFAP221,
SPCS1, SPATA6L, WDR93, ANKRD45, SERPINA10, RARS2, SLC30A7, EEF1A1P26, LRTM1, RP11-73B8.1, PRR19, PRPF39, UBE2B, SDHD, CNEP1R1, ETV6, STRC, NPM1P42, RP5-988G15.1, TMC8, PRRG4, SLC16A4, RAB21, RP11-484L7.2, GAPDHP71,
RP11-665C16.9, SLC23A3, CCDC158, INSL6, FAM204A, MIDEAS, CYP20A1, RP11-307A17.2, TBC1D24, TANK, BNC2, ANKRD10, SMU1, LDHAL6CP, TMEM105, GP2, IYD, RPL5P6, RP11-100N21.1, ZNF518B, DEPDC4, FAM47E, ACTG1P11, ACTG1P2, SGSM1
